Organism: Homo sapiens
Source: Harmonizome dataset HMDB Metabolites of Enzymes
Set type: metabolite
Association: protein-metabolite associations by manual literature curation
Measurement: association by literature curation

Genes (34):
MTTP APOA4 CPT2 PNLIPRP1 MOGAT1 CD36 APOC3 APOA5 SLC27A1 PNLIP LPL PNLIPRP2 CEL P4HB MOGAT3 LIPA DGAT1 CETP APOA1 MGLL CES1 MOGAT2 APOE PLB1 PNPLA4
APOB DGAT2 CPT1B LIPC LIPF LIPG PNPLA3 CPT1A LIPE

Set: TG(16:0/24:1(15Z)/22:1(13Z))
Link: http://www.hmdb.ca/metabolites/HMDB44232
